Cell type: CGE_282, allen brain
Species: Homo sapiens
Database: Human Reference Atlas ASCT+B tables
Located in: cerebral cortex
Organ: allen brain
References: Siletti, Kimberly et al. 2022. "Transcriptomic diversity of cell types across the adult human brain." bioRxiv. https://doi.org/10.1101/2022.10.12.511898; https://doi.org/10.1101/2022.10.12.511898

Gene markers (2):
- ADAM33 (ADAM metallopeptidase domain 33)
- CTC-367F4.1
